Compound: Ezutromid
Species: Homo sapiens
Database: Probes & Drugs

Targets (4):
- AHR (aryl hydrocarbon receptor): antagonist; biochemical pActivity 7.3
- CYP1A2 (cytochrome P450 family 1 subfamily A member 2): biochemical pActivity 5.27
- HDAC6 (histone deacetylase 6): biochemical pActivity 6.28
- UTRN (utrophin): modulator; biochemical pActivity 6.96; cellular pActivity 6.31; drug target
